Bcl11b (B cell leukemia/lymphoma 11B) (part 2 of 4)
Mus musculus, TFLink, small- and large-scale evidence

Targets, continued:
Echdc3, Echs1, Eci1, Eci2, Eci3, Ecm1, Ecpas, Ecsit, Ect2, Ect2l, Eda, Edar, Edaradd, Edc3, Edc4, Edem1, Edem2, Edem3, Edf1, Edil3, Edn1, Ednra, Edrf1, Eea1, Eed,
Eef1a1, Eef1akmt1, Eef1akmt2, Eef1akmt3, Eef1akmt4, Eef1b2, Eef1d, Eef1e1, Eef1g, Eef2, Eef2k, Eef2kmt, Eefsec, Eeig1, Eeig2, Eepd1, Efcab11, Efcab14, Efcab3, Efcab5, Efcab6, Efcab7, Efcab8, Efcab9, Efcc1,
Efemp2, Efhb, Efhc1, Efhc2, Efhd2, Efl1, Efna1, Efna2, Efna3, Efna4, Efnb1, Efnb2, Efnb3, Efr3a, Efr3b, Eftud2, Egf, Egfem1, Egfl6, Egfl7, Egflam, Egfr, Egln1, Egln2, Egln3,
Egr1, Egr2, Egr3, Ehbp1, Ehbp1l1, Ehd1, Ehd2, Ehd3, Ehd4, Ehf, Ehhadh, Ehmt1, Ehmt2, Ei24, Eid1, Eid2, Eid2b, Eif1, Eif1a, Eif1ad, Eif1ax, Eif1b, Eif2a, Eif2ak1, Eif2ak2,
Eif2ak3, Eif2ak4, Eif2b1, Eif2b2, Eif2b3, Eif2b4, Eif2b5, Eif2d, Eif2s1, Eif2s2, Eif2s3x, Eif2s3y, Eif3a, Eif3b, Eif3c, Eif3d, Eif3e, Eif3f, Eif3g, Eif3h, Eif3i, Eif3j1, Eif3j2, Eif3k, Eif3l,
Eif3m, Eif4a1, Eif4a2, Eif4a3, Eif4b, Eif4e, Eif4e2, Eif4e3, Eif4ebp1, Eif4ebp2, Eif4ebp3, Eif4enif1, Eif4g1, Eif4g2, Eif4g3, Eif4h, Eif5, Eif5a, Eif5a2, Eif5b, Eif6, Eipr1, Elac1, Elac2, Elapor1,
Elapor2, Elavl1, Elavl2, Elavl3, Elavl4, Elf1, Elf2, Elf3, Elf4, Elfn2, Elk1, Elk3, Elk4, Ell, Ell2, Ell3, Elmo1, Elmo2, Elmo3, Elmod2, Elmod3, Eln, Eloa, Elob, Elobl,
Eloc, Elof1, Elovl1, Elovl2, Elovl3, Elovl4, Elovl5, Elovl6, Elovl7, Elp1, Elp2, Elp3, Elp4, Elp5, Elp6, Emb, Emc1, Emc10, Emc2, Emc3, Emc4, Emc6, Emc7, Emc8, Emc9,
Emd, Eme1, Eme2, Emg1, Emid1, Emilin1, Emilin2, Eml1, Eml2, Eml3, Eml4, Eml5, Eml6, Emp1, Emp2, Emp3, Emsy, Emx2, En1, Enah, Enc1, Endod1, Endog, Endou, Endov,
Eng, Engase, Enho, Enkd1, Enkur, Eno1, Eno2, Eno3, Eno4, Enoph1, Enox1, Enox2, Enpep, Enpp1, Enpp2, Enpp3, Enpp4, Enpp5, Ensa, Enthd1, Entpd1, Entpd5, Entpd6, Entpd7, Entr1,
Entrep1, Entrep3, Eny2, Eogt, Eomes, Ep300, Ep400, Epas1, Epb41, Epb41l1, Epb41l2, Epb41l4a, Epb41l4b, Epb41l5, Epc1, Epc2, Epcam, Epdr1, Epg5, Epha1, Epha2, Epha6, Epha7, Ephb1, Ephb2,
Ephb3, Ephb6, Ephx1, Ephx2, Ephx3, Ephx4, Epm2a, Epm2aip1, Epn1, Epn2, Epn3, Epo, Epop, Eprs1, Eps15, Eps15l1, Eps8, Eps8l1, Eps8l2, Eps8l3, Epsti1, Epx, Eral1, Erap1, Erbb2,
Erbb3, Erbin, Erc1, Ercc1, Ercc2, Ercc3, Ercc4, Ercc5, Ercc6, Ercc6l, Ercc6l2, Ercc8, Ereg, Erfe, Erg, Erg28, Ergic1, Ergic2, Ergic3, Erh, Eri1, Eri2, Eri3, Erich1, Erich2,
Erich3, Erlec1, Erlin1, Erlin2, Erln, Ermard, Ermardl1, Ermardl2, Ermp1, Ern1, Ero1a, Ero1b, Erp27, Erp29, Erp44, Errfi1, Esco1, Esco2, Esd, Esf1, Esm1, Espl1, Espn, Espnl, Esr1,
Esr2, Esrp1, Esrp2, Esrra, Esrrg, Ess2, Esyt1, Esyt2, Esyt3, Etaa1, Etf1, Etfa, Etfb, Etfbkmt, Etfdh, Etfrf1, Ethe1, Etl4, Etnk1, Etnk2, Etnppl, Ets1, Ets2, Etv1, Etv3,
Etv4, Etv5, Etv6, Eva1b, Evc, Evi2a, Evi2b, Evi5, Evi5l, Evl, Evpl, Evx1, Ewsr1, Exd1, Exd2, Exo1, Exo5, Exoc1, Exoc1l, Exoc2, Exoc3, Exoc3l, Exoc4, Exoc5, Exoc6,
Exoc6b, Exoc7, Exoc8, Exog, Exosc1, Exosc10, Exosc2, Exosc3, Exosc4, Exosc5, Exosc7, Exosc8, Exosc9, Exph5, Ext1, Ext2, Extl1, Extl2, Extl3, Eya1, Eya2, Eya3, Eya4, Ezh1, Ezh2,
Ezr, F11r, F13a1, F2, F2r, F2rl1, F2rl2, F2rl3, F3, F5, F8, F830045P16Rik, F8a, Fa2h, Faah, Faap100, Faap20, Faap24, Fabp12, Fabp3, Fabp5, Fadd, Fads1, Fads2, Fads3,
Faf1, Faf2, Fah, Fahd1, Fahd2a, Faim, Faim2, Fam107b, Fam110a, Fam110b, Fam110c, Fam111a, Fam114a1, Fam114a2, Fam117a, Fam117b, Fam120a, Fam120b, Fam120c, Fam124a, Fam124b, Fam131a, Fam131b, Fam131c, Fam133b,
Fam135a, Fam135b, Fam13a, Fam13b, Fam149b, Fam151b, Fam161a, Fam161b, Fam162a, Fam162b, Fam163b, Fam167a, Fam168a, Fam168b, Fam169a, Fam169b, Fam171a1, Fam171a2, Fam171b, Fam174a, Fam174b, Fam174c, Fam178b, Fam184a, Fam185a,
Fam186b, Fam187b, Fam193a, Fam193b, Fam199x, Fam204a, Fam20a, Fam20b, Fam216a, Fam219a, Fam219b, Fam220a, Fam221a, Fam221b, Fam222a, Fam222b, Fam227a, Fam227b, Fam228a, Fam228b, Fam229b, Fam234a, Fam234b, Fam237b, Fam240a,
Fam241a, Fam241b, Fam24a, Fam32a, Fam3a, Fam3b, Fam3c, Fam43a, Fam43b, Fam47e, Fam50a, Fam50b, Fam53a, Fam53b, Fam53c, Fam72a, Fam76a, Fam76b, Fam78a, Fam78b, Fam81a, Fam89a, Fam89b, Fam8a1, Fam90a1b,
Fam91a1, Fam98a, Fam98b, Fam98c, Fan1, Fanca, Fancb, Fancc, Fancd2, Fancd2os, Fance, Fancf, Fancg, Fanci, Fancl, Fancm, Fank1, Far1, Farp1, Farp2, Fars2, Farsa, Farsb, Fas, Fasl,
Fasn, Fastk, Fastkd1, Fastkd2, Fastkd3, Fastkd5, Fat1, Fat4, Fau, Faxc, Fbf1, Fbh1, Fbl, Fblim1, Fbll1, Fbln1, Fbln2, Fbln5, Fbln7, Fbn1, Fbn2, Fbp1, Fbp2, Fbrsl1, Fbxl12,
Fbxl13, Fbxl14, Fbxl17, Fbxl18, Fbxl19, Fbxl2, Fbxl20, Fbxl21, Fbxl3, Fbxl4, Fbxl5, Fbxl6, Fbxl7, Fbxl8, Fbxl9, Fbxo10, Fbxo11, Fbxo16, Fbxo17, Fbxo2, Fbxo21, Fbxo22, Fbxo24, Fbxo25, Fbxo27,
Fbxo28, Fbxo3, Fbxo30, Fbxo31, Fbxo32, Fbxo33, Fbxo34, Fbxo36, Fbxo38, Fbxo4, Fbxo42, Fbxo43, Fbxo44, Fbxo45, Fbxo46, Fbxo47, Fbxo48, Fbxo5, Fbxo6, Fbxo7, Fbxo8, Fbxo9, Fbxw10, Fbxw11, Fbxw17,
Fbxw2, Fbxw4, Fbxw5, Fbxw7, Fbxw8, Fbxw9, Fcer1g, Fcf1, Fcgr3, Fcgr4, Fcgrt, Fcho1, Fcho2, Fchsd1, Fchsd2, Fcmr, Fcna, Fcor, Fcrl1, Fcrlb, Fcsk, Fdft1, Fdps, Fdx1, Fdx2,
Fdxacb1, Fdxr, Fech, Fem1a, Fem1b, Fem1c, Fen1, Fer1l4, Fer1l5, Fer1l6, Fermt2, Fermt3, Ferry3, Fes, Fez2, Ffar2, Ffar3, Fgd2, Fgd3, Fgd4, Fgd5, Fgd6, Fgf1, Fgf10, Fgf11,
Fgf13, Fgf15, Fgf18, Fgf20, Fgf5, Fgf8, Fgf9, Fgfbp3, Fgfr1, Fgfr1op2, Fgfr2, Fgfr3, Fgfrl1, Fggy, Fgl2, Fgr, Fh1, Fhad1, Fhdc1, Fhip1b, Fhip2a, Fhip2b, Fhit, Fhl1, Fhl2,
Fhl3, Fhl4, Fhod1, Fibcd1, Fibp, Ficd, Fig4, Figla, Fign, Fignl1, Filip1, Filip1l, Fimp1, Fip1l1, Fis1, Fitm2, Fiz1, Fjx1, Fkbp10, Fkbp14, Fkbp15, Fkbp1a, Fkbp1b, Fkbp2, Fkbp3,
Fkbp4, Fkbp5, Fkbp6, Fkbp7, Fkbp8, Fkbpl, Fkrp, Fktn, Flacc1, Flad1, Flcn, Fli1, Flii, Flna, Flnb, Flot1, Flot2, Flrt1, Flrt3, Flt1, Flt3, Flt3l, Flt4, Flvcr1, Flvcr2,
Flywch1, Flywch2, Fmc1, Fmn1, Fmn2, Fmnl1, Fmnl2, Fmnl3, Fmo1, Fmo5, Fmr1, Fmr1nb, Fn1, Fn3k, Fn3krp, Fnbp1, Fnbp1l, Fnbp4, Fndc1, Fndc10, Fndc11, Fndc3a, Fndc3b, Fndc3c1, Fndc4,
Fndc5, Fndc8, Fnip1, Fnip2, Fnta, Fntb, Focad, Folr1, Fos, Fosb, Fosl1, Fosl2, Foxa1, Foxa3, Foxc1, Foxc2, Foxd2, Foxf2, Foxj1, Foxj2, Foxj3, Foxk1, Foxk2, Foxm1, Foxn1,
Foxn2, Foxn3, Foxn4, Foxo1, Foxo3, Foxo4, Foxo6, Foxp1, Foxp2, Foxp3, Foxp4, Foxq1, Foxred1, Foxred2, Foxs1, Fpgs, Fpgt, Fra10ac1, Fras1, Frat1, Frat2, Frg1, Frg2f1, Frmd4a, Frmd4b,
Frmd5, Frmd6, Frmd7, Frmd8, Frmpd1, Frmpd4, Frrs1, Frrs1l, Frs2, Frs3, Fry, Fryl, Fscn1, Fscn2, Fscn3, Fsd1l, Fshr, Fsip1, Fst, Fstl1, Fstl3, Fstl4, Fstl5, Fth1, Ftl1,
Ftmt, Fto, Ftsj1, Ftsj3, Fubp1, Fubp3, Fuca1, Fuca2, Fundc1, Fundc2, Fuom, Furin, Fus, Fut1, Fut10, Fut2, Fut2b, Fut4, Fut7, Fut8, Fuz, Fv1, Fxn, Fxr1, Fxr2,
Fxyd1, Fxyd4, Fxyd5, Fxyd6, Fxyd7, Fyb1, Fyb2, Fyco1, Fyn, Fyttd1, Fzd10, Fzd3, Fzd4, Fzd5, Fzd6, Fzd7, Fzd9, Fzr1, G0s2, G2e3, G3bp1, G3bp2, G430095P16Rik, G6pc2, G6pc3,
G6pdx, Gaa, Gab1, Gab2, Gab3, Gabarap, Gabarapl1, Gabarapl2, Gabbr1, Gabbr2, Gabpa, Gabpb1, Gabpb2, Gabra2, Gabrb2, Gabrd, Gabre, Gabrg1, Gabrp, Gabrr2, Gad1, Gadd45a, Gadd45b, Gadd45g, Gadd45gip1,
Gak, Gal, Galc, Gale, Galk1, Galk2, Galm, Galns, Galnt1, Galnt10, Galnt11, Galnt12, Galnt16, Galnt2, Galnt3, Galnt4, Galnt6, Galnt7, Galr3, Galt, Gamt, Gan, Ganab, Ganc, Gap43,
Gapdh, Gapdhs, Gapvd1, Gar1, Garin1a, Garin1b, Garin3, Garin5a, Garnl3, Garre1, Gars1, Gart, Gas2, Gas2l1, Gas2l3, Gas6, Gas7, Gask1a, Gata1, Gata2, Gata3, Gata3os, Gata3un, Gatad1, Gatad2a,
Gatad2b, Gatb, Gatc, Gatd1, Gatd3a, Gatm, Gba1, Gba2, Gbe1, Gbf1, Gbp10, Gbp11, Gbp2, Gbp4, Gbp5, Gbp6, Gbp7, Gbp8, Gbp9, Gbx1, Gca, Gcat, Gcc1, Gcc2, Gcdh,
Gcfc2, Gcg, Gch1, Gchfr, Gck, Gclc, Gclm, Gcm2, Gcn1, Gcnt1, Gcnt4, Gcsam, Gcsh, Gda, Gdap1, Gdap2, Gde1, Gdf1, Gdf11, Gdf5, Gdf9, Gdi1, Gdi2, Gdpd1, Gdpd5,
Gdpgp1, Gem, Gemin2, Gemin4, Gemin5, Gemin6, Gemin7, Gemin8, Gen1, Get1, Get3, Get4, Gfer, Gfi1, Gfi1b, Gfm1, Gfm2, Gfod1, Gfod2, Gfpt1, Gfpt2, Gfra1, Gfra3, Gfus, Gga1,
Gga2, Gga3, Ggact, Ggct, Ggcx, Ggh, Ggn, Ggnbp1, Ggnbp2, Ggps1, Ggt1, Ggt5, Ggt7, Ggta1, Ghdc, Ghitm, Ghr, Ghrh, Ghsr, Gid4, Gid8, Gigyf2, Gimap1, Gimap4, Gimap5,
Gimap6, Gimap7, Gimap8, Gimap9, Gin1, Ginm1, Gins1, Gins2, Gins3, Gins4, Gipc1, Gipc2, Gipc3, Gipr, Git1, Git2, Gja1, Gja4, Gjb1, Gjb6, Gjc1, Gjc2, Gjd2, Gje1, Gk,
Gk5, Gkap1, Gla, Glb1, Glb1l, Glb1l2, Glcci1, Glce, Gle1, Glg1, Gli1, Gli2, Glipr1, Glipr2, Glis1, Glis2, Glis3, Glmn, Glmp, Glo1, Glod4, Glp1r, Glrp1, Glrx, Glrx2,
Glrx3, Glrx5, Gls, Gls2, Glt28d2, Glt6d2, Glt8d1, Gltd3, Gltp, Glud1, Glul, Glyr1, Gm10032, Gm10190, Gm10277, Gm10300, Gm10306, Gm10382, Gm10384, Gm10392, Gm10406, Gm10428, Gm10521, Gm10549, Gm10577,
Gm10643, Gm10644, Gm10645, Gm10699, Gm10715, Gm10717, Gm10718, Gm10719, Gm10720, Gm10722, Gm10762, Gm10778, Gm10797, Gm10840, Gm10941, Gm10959, Gm10961, Gm10964, Gm10974, Gm11042, Gm11099, Gm11110, Gm11116, Gm11168, Gm11175,
Gm11939, Gm11992, Gm12185, Gm12258, Gm12728, Gm13090, Gm13275, Gm13278, Gm13547, Gm136, Gm13889, Gm14180, Gm14305, Gm14325, Gm14326, Gm14401, Gm14403, Gm14410, Gm14569, Gm15217, Gm15446, Gm1587, Gm16181, Gm16253, Gm17087,
Gm17349, Gm17535, Gm17606, Gm19426, Gm19684, Gm20390, Gm20403, Gm20422, Gm20431, Gm20441, Gm20449, Gm20458, Gm20479, Gm20481, Gm20503, Gm20517, Gm20518, Gm20521, Gm20532, Gm20547, Gm20604, Gm20661, Gm20695, Gm20696, Gm20708,
Gm20715, Gm21738, Gm21958, Gm21961, Gm21969, Gm21974, Gm21981, Gm21985, Gm21992, Gm2237, Gm26596, Gm26620, Gm26920, Gm26938, Gm26965, Gm27021, Gm27029, Gm28036, Gm28038, Gm28041, Gm28042, Gm28043, Gm28044, Gm28047, Gm28051,
Gm28053, Gm28305, Gm28539, Gm28557, Gm28778, Gm2897, Gm29094, Gm29394, Gm29427, Gm29609, Gm2974, Gm2a, Gm3086, Gm3336, Gm3468, Gm3512, Gm3604, Gm3625, Gm37240, Gm3739, Gm37988, Gm4131, Gm42669, Gm42688, Gm42791,
Gm42878, Gm42957, Gm43302, Gm43517, Gm43552, Gm43720, Gm43738, Gm44503, Gm4491, Gm4707, Gm4792, Gm4861, Gm49342, Gm49486, Gm5089, Gm5105, Gm5111, Gm5113, Gm5134, Gm5141, Gm5148, Gm527, Gm5444, Gm5447, Gm5464,
Gm5468, Gm5475, Gm5617, Gm6034, Gm6133, Gm6658, Gm6871, Gm6899, Gm7008, Gm8113, Gm815, Gm8206, Gm826, Gm8369, Gm867, Gm9, Gm973, Gm9758, Gm9776, Gm9821, Gm9903, Gm9922, Gm9936, Gm9945, Gm9949,
Gm9958, Gm9978, Gmcl1, Gmds, Gmeb1, Gmeb2, Gmfb, Gmfg, Gmip, Gml, Gml2, Gmnn, Gmppa, Gmppb, Gmpr, Gmpr2, Gmps, Gna11, Gna12, Gna13, Gna14, Gna15, Gnai2, Gnai3, Gnao1,
Gnaq, Gnas, Gnat1, Gnat2, Gnaz, Gnb1, Gnb1l, Gnb2, Gnb3, Gnb4, Gne, Gng10, Gng11, Gng12, Gng2, Gng3, Gng4, Gng5, Gng7, Gng8, Gngt2, Gnl1, Gnl2, Gnl3, Gnl3l,
Gnpat, Gnpda1, Gnpda2, Gnpnat1, Gnptab, Gnptg, Gns, Golga1, Golga2, Golga3, Golga4, Golga5, Golga7, Golgb1, Golim4, Golm1, Golm2, Golph3, Golph3l, Golt1a, Golt1b, Gon4l, Gon7, Gopc, Gorab,
Gorasp1, Gorasp2, Gosr1, Gosr2, Got1, Got1l1, Got2, Gp9, Gpaa1, Gpalpp1, Gpam, Gpank1, Gpat3, Gpat4, Gpatch1, Gpatch11, Gpatch2, Gpatch2l, Gpatch3, Gpatch4, Gpatch8, Gpbar1, Gpbp1, Gpbp1l1, Gpc1,
Gpc2, Gpc3, Gpc5, Gpcpd1, Gpd1l, Gpd2, Gpha2, Gphn, Gphr, Gpi1, Gpkow, Gpld1, Gpm6b, Gpn1, Gpn2, Gpn3, Gpnmb, Gpr101, Gpr107, Gpr108, Gpr132, Gpr135, Gpr137, Gpr137c, Gpr141,
Gpr146, Gpr15, Gpr153, Gpr155, Gpr156, Gpr157, Gpr160, Gpr162, Gpr17, Gpr171, Gpr174, Gpr176, Gpr18, Gpr180, Gpr183, Gpr19, Gpr20, Gpr21, Gpr22, Gpr3, Gpr37l1, Gpr4, Gpr45, Gpr55, Gpr62,
Gpr63, Gpr65, Gpr68, Gpr83, Gpr85, Gpr88, Gprasp1, Gprasp2, Gprasp3, Gprc5a, Gprc5b, Gprin3, Gps1, Gps2, Gpsm1, Gpsm2, Gpsm3, Gpt2, Gpx1, Gpx4, Gpx7, Gpx8, Gramd1a, Gramd1b, Gramd1c,
Gramd2a, Gramd2b, Gramd4, Grap, Grb10, Grb14, Grb2, Grb7, Grcc10, Greb1, Greb1l, Grhl1, Grhl3, Grhpr, Gria1, Gria2, Gria3, Gria4, Grid1, Grid2ip, Grifin, Grik1, Grik2, Grik4, Grik5,
Grin1, Grin2a, Grin2c, Grin2d, Grin3a, Grina, Grip1, Gripap1, Grk2, Grk3, Grk4, Grk5, Grk6, Grm1, Grm2, Grm4, Grm6, Grm8, Grn, Grp, Grpel1, Grpel2, Grpr, Grsf1, Grtp1,
Grwd1, Gsap, Gscdt, Gsdma, Gsdmd, Gsdme, Gse1, Gsk3a, Gsk3b, Gskip, Gsn, Gspt1, Gspt2, Gsr, Gss, Gsta3, Gsta4, Gstcd, Gstk1, Gstm1, Gstm4, Gstm7, Gsto1, Gsto2, Gstp1,
Gstp3, Gstt1, Gstt2, Gstt3, Gstz1, Gtf2a1, Gtf2a1l, Gtf2a2, Gtf2b, Gtf2e1, Gtf2e2, Gtf2f1, Gtf2f2, Gtf2h1, Gtf2h2, Gtf2h3, Gtf2h4, Gtf2h5, Gtf2i, Gtf2ird1, Gtf2ird2, Gtf3a, Gtf3c1, Gtf3c2, Gtf3c3,
Gtf3c4, Gtf3c5, Gtf3c6, Gtpbp1, Gtpbp10, Gtpbp2, Gtpbp3, Gtpbp4, Gtpbp6, Gtpbp8, Gtse1, Gtsf1, Gucd1, Gucy1a1, Gucy1a2, Gucy1b1, Guf1, Guk1, Gulo, Gulp1, Gusb, Gxylt1, Gxylt2, Gyg1, Gypa,
Gypc, Gys1, Gys2, Gzf1, Gzma, Gzmb, Gzmc, Gzmf, H13, H1f0, H1f1, H1f2, H1f3, H1f4, H1f5, H1f8, H2-Aa, H2-Ab1, H2-D1, H2-DMa, H2-DMb2, H2-Eb1, H2-Eb2, H2-K1, H2-M10.2,
H2-Ob, H2-Q1, H2-Q10, H2-Q2, H2-Q4, H2-Q6, H2-Q7, H2-T10, H2-T13, H2-T22, H2-T23, H2-T24, H2-T5, H2ab2, H2ac10, H2ac11, H2ac12, H2ac13, H2ac15, H2ac18, H2ac20, H2ac21, H2ac22, H2ac23, H2ac25,
H2ac4, H2ac6, H2ac7, H2ac8, H2aj, H2ax, H2az1, H2az2, H2bc1, H2bc12, H2bc14, H2bc18, H2bc21, H2bc22, H2bc27, H2bc3, H2bc4, H2bc7, H2bc9, H2bw2, H3-3a, H3c1, H3c2, H4c1, H6pd,
Haao, Habp2, Habp4, Hacd1, Hacd2, Hacd3, Hacd4, Hace1, Hacl1, Hacl2, Hadh, Hadha, Hadhb, Hagh, Haghl, Hal, Hap1, Hapln4, Harbi1, Hars1, Hars2, Has3, Haspin, Hat1, Haus1,
Haus2, Haus3, Haus4, Haus5, Haus6, Haus7, Haus8, Havcr2, Hax1, Hbb-bs, Hbegf, Hbp1, Hbq1b, Hbs1l, Hccs, Hcfc1, Hcfc1r1, Hcfc2, Hcls1, Hcn3, Hcrtr1, Hcrtr2, Hcst, Hdac1, Hdac10,
Hdac11, Hdac4, Hdac5, Hdac6, Hdac7, Hdac8, Hdc, Hddc2, Hddc3, Hdgf, Hdgfl2, Hdgfl3, Hdhd2, Hdhd3, Hdhd5, Hdlbp, Hdx, Heatr1, Heatr3, Heatr5a, Heatr5b, Heatr6, Hebp1, Hebp2, Heca,
Hectd1, Hectd2, Hectd3, Hectd4, Hecw2, Heg1, Helb, Hells, Helq, Helz, Helz2, Hemgn, Hemk1, Hemk2, Henmt1, Hepacam, Hepacam2, Herc1, Herc2, Herc3, Herc4, Herc6, Herpud1, Herpud2, Hes1,
Hes5, Hes6, Hexa, Hexb, Hexd, Hexim1, Hexim2, Hey2, Heyl, Hfe, Hfm1, Hgfac, Hgh1, Hgs, Hgsnat, Hhat, Hhatl, Hhex, Hhip, Hhipl1, Hhipl2, Hibadh, Hibch, Hic1, Hic2,
Hid1, Hif1a, Hif1an, Hif3a, Higd1a, Higd2a, Hikeshi, Hilpda, Hinfp, Hint1, Hint2, Hint3, Hip1, Hip1r, Hipk1, Hipk2, Hipk3, Hipk4, Hira, Hirip3, Hist1h2ap, Hivep1, Hivep2, Hivep3, Hjurp,
Hk1, Hk2, Hkdc1, Hlcs, Hlf, Hltf, Hlx, Hmbox1, Hmces, Hmcn1, Hmg20a, Hmg20b, Hmga1, Hmga2, Hmgb1, Hmgb2, Hmgb3, Hmgcl, Hmgcll1, Hmgcr, Hmgcs1, Hmgcs2, Hmgn1, Hmgn2, Hmgn3,
Hmgn5, Hmgxb3, Hmgxb4, Hmmr, Hmox1, Hmox2, Hmx2, Hnrnpa0, Hnrnpa1, Hnrnpa2b1, Hnrnpa3, Hnrnpab, Hnrnpc, Hnrnpd, Hnrnpdl, Hnrnpf, Hnrnph1, Hnrnph2, Hnrnph3, Hnrnpk, Hnrnpl, Hnrnpll, Hnrnpm, Hnrnpr, Hnrnpu,
Hnrnpul1, Hnrnpul2, Hoga1, Homer1, Homer3, Homez, Hook1, Hook2, Hook3, Hopx, Hormad1, Hormad2, Hoxa1, Hoxa10, Hoxa11, Hoxa3, Hoxa4, Hoxa6, Hoxa7, Hoxa9, Hoxb1, Hoxb3, Hoxb4, Hoxb5, Hoxb9,
Hoxc10, Hoxc5, Hoxc9, Hoxd13, Hoxd3, Hoxd4, Hoxd8, Hoxd9, Hp1bp3, Hpca, Hpcal1, Hpcal4, Hpd, Hpdl, Hpf1, Hpgd, Hpgds, Hpn, Hprt1, Hps1, Hps3, Hps4, Hps5, Hps6, Hpse,
Hpse2, Hr, Hras, Hrh1, Hrh2, Hrh3, Hrk, Hrob, Hs1bp3, Hs2st1, Hs3st1, Hs3st2, Hs3st3b1, Hs6st1, Hs6st3, Hsbp1, Hscb, Hsd11b1, Hsd17b10, Hsd17b11, Hsd17b12, Hsd17b14, Hsd17b3, Hsd17b4, Hsd17b7,
Hsd17b8, Hsd3b6, Hsd3b7, Hsdl1, Hsdl2, Hsf1, Hsf2, Hsf2bp, Hsf4, Hsf5, Hsh2d, Hsp90aa1, Hsp90ab1, Hsp90b1, Hspa12b, Hspa13, Hspa14, Hspa1a, Hspa1b, Hspa1l, Hspa2, Hspa4, Hspa4l, Hspa5, Hspa8,
Hspa9, Hspb1, Hspb6, Hspb7, Hspb9, Hspbap1, Hspbp1, Hspd1, Hspe1, Hspg2, Hsph1, Htatip2, Htatsf1, Htr3b, Htr7, Htra1, Htra2, Hunk, Hus1, Hus1b, Huwe1, Hvcn1, Hyal2, Hyal3, Hyal5,
Hycc1, Hycc2, Hyi, Hykk, Hyls1, Hyou1, Hypk, Iah1, Iars1, Iars2, Iba57, Ibtk, Ica1, Ica1l, Icam1, Icam2, Icam5, Ice1, Ice2, Icmt, Icos, Icosl, Id1, Id2, Id3,
Ide, Idh1, Idh2, Idh3a, Idh3b, Idh3g, Idi1, Idnk, Ido1, Ido2, Ids, Idua, Ier2, Ier3, Ier3ip1, Ier5, Ier5l, Iffo1, Iffo2, Ifi203, Ifi204, Ifi206, Ifi208, Ifi209, Ifi211,
Ifi213, Ifi27, Ifi27l2a, Ifi30, Ifi35, Ifi44l, Ifi47, Ifih1, Ifit1, Ifit1bl1, Ifit1bl2, Ifit2, Ifit3, Ifit3b, Ifitm1, Ifitm10, Ifitm3, Ifitm7, Ifna1, Ifna11, Ifnar1, Ifnar2, Ifng, Ifngr1, Ifngr2,
Ifrd1, Ifrd2, Ift122, Ift140, Ift172, Ift20, Ift22, Ift25, Ift27, Ift38, Ift43, Ift46, Ift52, Ift54, Ift56, Ift57, Ift70a1, Ift70a2, Ift70b, Ift74, Ift80, Ift81, Ift88, Iftap, Igbp1,
Igf1r, Igf2, Igf2bp1, Igf2bp2, Igf2bp3, Igf2r, Igfbp1, Igfbp2, Igfbp3, Igfbp4, Igfn1, Ighj1, Ighj2, Ighj3, Ighj4, Ighm, Ighmbp2, Ighv1-12, Ighv1-13, Ighv1-39, Ighv1-4, Ighv1-42, Ighv1-47, Ighv1-52, Ighv1-56,
Ighv1-62-1, Ighv1-63, Ighv1-67, Ighv1-69, Ighv1-71, Ighv1-76, Ighv1-77, Ighv1-78, Ighv1-80, Ighv1-82, Ighv1-85, Ighv1-9, Ighv11-1, Ighv14-2, Ighv8-12, Ighv8-6, Igkc, Igkj1, Igkj2, Igkj3, Igkj4, Iglon5, Igsf10, Igsf11, Igsf3,
Igsf8, Igsf9, Igtp, Ik, Ikbip, Ikbkb, Ikbke, Ikbkg, Ikzf2, Ikzf3, Ikzf4, Ikzf5, Il10, Il10ra, Il10rb, Il11, Il11ra1, Il12a, Il12b, Il12rb1, Il12rb2, Il13, Il13ra1, Il15ra, Il16,
Il17d, Il17ra, Il17rb, Il17rd, Il17re, Il18r1, Il18rap, Il19, Il1r1, Il1r2, Il1rap, Il1rapl2, Il1rl2, Il2, Il20ra, Il20rb, Il21r, Il22, Il22b, Il22ra2, Il24, Il27ra, Il2ra, Il2rb, Il2rg,
Il31, Il34, Il3ra, Il4, Il4i1, Il4ra, Il5, Il6, Il6ra, Il6st, Il7r, Il9r, Ildr1, Ildr2, Ilf2, Ilf3, Ilk, Ilkap, Ilrun, Immp1l, Immp2l, Immt, Imp3, Imp4, Impa1,
Impa2, Impact, Impdh1, Impdh2, Inafm1, Inafm2, Inava, Inca1, Incenp, Inf2, Ing1, Ing2, Ing3, Ing4, Ing5, Inhba, Inhbe, Inhca, Inip, Inka1, Inka2, Ino80, Ino80b, Ino80c, Ino80d,
Ino80e, Inpp1, Inpp4a, Inpp4b, Inpp5a, Inpp5b, Inpp5d, Inpp5e, Inpp5f, Inpp5k, Inppl1, Insc, Insig1, Insig2, Insl3, Insl5, Insl6, Insr, Insyn1, Insyn2b, Ints1, Ints10, Ints11, Ints12, Ints13,
Ints14, Ints2, Ints3, Ints4, Ints5, Ints6, Ints6l, Ints7, Ints8, Ints9, Intu, Invs, Ip6k1, Ip6k2, Ipcef1, Ipmk, Ipo11, Ipo13, Ipo4, Ipo5, Ipo7, Ipo8, Ipo9, Ipp, Ippk,
Iqank1, Iqcb1, Iqcc, Iqce, Iqcf1, Iqcg, Iqch, Iqck, Iqgap1, Iqgap2, Iqgap3, Iqsec1, Iqsec2, Iqub, Irag1, Irag2, Irak1, Irak2, Irak3, Irak4, Ireb2, Irf1, Irf2, Irf2bp1, Irf2bp2,
Irf2bpl, Irf3, Irf4, Irf5, Irf6, Irf7, Irf8, Irf9, Irgm1, Irgm2, Irgq, Irs1, Irs2, Irx2, Irx6, Isca1, Isca2, Iscu, Isg15, Isg20, Isg20l2, Isl1, Isl2, Islr, Islr2,
Ism2, Isoc1, Isoc2a, Isoc2b, Ist1, Isy1, Isyna1, Itch, Itfg1, Itfg2, Itga10, Itga2b, Itga3, Itga4, Itga5, Itga6, Itga7, Itga8, Itga9, Itgae, Itgal, Itgam, Itgav, Itgax, Itgb1,
Itgb1bp1, Itgb2, Itgb3, Itgb3bp, Itgb4, Itgb5, Itgb7, Itgbl1, Itih1, Itih5, Itk, Itm2a, Itm2b, Itm2c, Itpa, Itpk1, Itpka, Itpkb, Itpkc, Itpr1, Itpr2, Itpr3, Itprid2, Itprip, Itpripl1,
Itpripl2, Itsn1, Itsn2, Ivd, Ivns1abp, Iws1, Izumo1, Izumo1r, Izumo4, Jade1, Jade2, Jade3, Jag1, Jag2, Jagn1, Jak1, Jak2, Jak3, Jakmip1, Jakmip2, Jam2, Jaml, Jarid2, Jazf1, Jcad,
Jdp2, Jhy, Jkamp, Jmjd1c, Jmjd4, Jmjd6, Jmjd7, Jmjd8, Jmy, Josd1, Josd2, Jph1, Jph4, Jpt1, Jpt2, Jrkl, Jsrp1, Jtb, Jun, Junb, Jup, Kalrn, Kank2, Kansl1, Kansl1l,
Kansl2, Kansl3, Kantr, Kars1, Kat14, Kat2a, Kat2b, Kat5, Kat6a, Kat6b, Kat7, Kat8, Katna1, Katnal1, Katnal2, Katnb1, Katnbl1, Katnip, Kazald1, Kazn, Kbtbd11, Kbtbd12, Kbtbd2, Kbtbd3, Kbtbd4,
Kbtbd6, Kbtbd7, Kbtbd8, Kcmf1, Kcna10, Kcna2, Kcna3, Kcna7, Kcnab2, Kcnab3, Kcnb1, Kcnb2, Kcnc1, Kcnc2, Kcnd2, Kcnd3, Kcne3, Kcne4, Kcng2, Kcng3, Kcnh1, Kcnh2, Kcnh3, Kcnh4, Kcnh6,
Kcnh7, Kcnh8, Kcnip2, Kcnip3, Kcnip4, Kcnj10, Kcnj11, Kcnj13, Kcnj2, Kcnj4, Kcnj6, Kcnj8, Kcnk10, Kcnk13, Kcnk15, Kcnk2, Kcnk3, Kcnk5, Kcnk6, Kcnma1, Kcnmb4, Kcnn1, Kcnn2, Kcnn3, Kcnn4,
Kcnq5, Kcns2, Kcnt1, Kcnt2, Kcp, Kctd1, Kctd10, Kctd11, Kctd12, Kctd13, Kctd14, Kctd15, Kctd17, Kctd18, Kctd2, Kctd20, Kctd21, Kctd3, Kctd5, Kctd6, Kctd7, Kctd8, Kctd9, Kdelr1, Kdelr2,
Kdelr3, Kdf1, Kdg4, Kdm1a, Kdm1b, Kdm2b, Kdm3a, Kdm3b, Kdm4a, Kdm4b, Kdm4c, Kdm4d, Kdm5a, Kdm5b, Kdm5c, Kdm5d, Kdm6a, Kdm6b, Kdm7a, Kdm8, Kdr, Kdsr, Keap1, Khdc1a, Khdc4,
Khdrbs1, Khdrbs3, Khk, Khnyn, Khsrp, Kiaa0100, Kiaa0895, Kiaa1522, Kidins220, Kif11, Kif13a, Kif13b, Kif14, Kif15, Kif16b, Kif17, Kif18a, Kif18b, Kif19a, Kif1a, Kif1b, Kif1c, Kif20a, Kif20b, Kif21b,
Kif22, Kif23, Kif24, Kif26a, Kif26b, Kif28, Kif2a, Kif2c, Kif3a, Kif3b, Kif3c, Kif5b, Kif5c, Kif6, Kif7, Kif9, Kifap3, Kifbp, Kifc1, Kifc2, Kifc3, Kifc5b, Kin, Kir3dl1, Kiss1r,
Kit, Kitl, Kiz, Klc1, Klc2, Klc3, Klc4, Klf10, Klf11, Klf13, Klf15, Klf16, Klf17, Klf2, Klf3, Klf4, Klf5, Klf7, Klf8, Klf9, Klhdc1, Klhdc10, Klhdc2, Klhdc3, Klhdc4,
Klhdc8b, Klhdc9, Klhl10, Klhl11, Klhl12, Klhl15, Klhl17, Klhl18, Klhl2, Klhl20, Klhl21, Klhl22, Klhl23, Klhl24, Klhl25, Klhl26, Klhl28, Klhl3, Klhl30, Klhl32, Klhl35, Klhl36, Klhl4, Klhl41, Klhl42,
Klhl5, Klhl6, Klhl7, Klhl8, Klhl9, Klk11, Klk1b1, Klk1b22, Klk1b26, Klk1b9, Klk7, Klk8, Klra1, Klra5, Klrb1c, Klrd1, Klrg2, Klrh1, Kmo, Kmt2a, Kmt2b, Kmt2d, Kmt2e, Kmt5a, Kmt5b,
Kmt5c, Knl1, Knop1, Knstrn, Kntc1, Kpna1, Kpna2, Kpna3, Kpna4, Kpna6, Kpna7, Kpnb1, Kptn, Krabd3, Kras, Krcc1, Kremen1, Kremen2, Kri1, Krit1, Krr1, Krt13, Krt18, Krt26, Krt42,
Krt71, Krt83, Krt86, Krt9, Krtap10-31, Krtap10-34, Krtap12-23, Krtap15-1, Krtap19-4, Krtap19-5, Krtap19-9b, Krtap22-2, Krtap28-13, Krtap31-1, Krtap4-24, Krtap5-2, Krtap6-2, Krtap8-1, Krtcap2, Krtcap3, Krtdap, Ksr1, Ksr2, Kti12, Ktn1,
Kxd1, Kyat1, Kyat3, Kynu, L1cam, L1td1, L2hgdh, L3hypdh, L3mbtl1, L3mbtl2, L3mbtl3, Lacc1, Lactb, Lactb2, Lactbl1, Lad1, Lag3, Lage3, Lair1, Lama5, Lamb1, Lamb2, Lamb3, Lamc1, Lamc2,
Lamc3, Lamp1, Lamp2, Lamp5, Lamtor1, Lamtor2, Lamtor3, Lamtor4, Lamtor5, Lancl1, Lancl2, Lancl3, Lao1, Lap3, Laptm4a, Laptm4b, Laptm5, Large1, Large2, Larp1, Larp1b, Larp4, Larp4b, Larp7, Lars1,
Lars2, Las1l, Lasp1, Lat, Lat2, Lats1, Lats2, Lax1, Layn, Lbh, Lbhd1, Lbp, Lbr, Lbx1, Lca5, Lck, Lclat1, Lcmt1, Lcmt2, Lcn2, Lcn5, Lcn6, Lcor, Lcorl, Lcp1,
Lcp2, Ldaf1, Ldah, Ldb1, Ldha, Ldhal6b, Ldhb, Ldhd, Ldlr, Ldlrad3, Ldlrad4, Ldlrap1, Lef1, Lefty1, Leg1, Lekr1, Lemd1, Lemd2, Lemd3, Leng1, Leng8, Leng9, Leo1, Leprot, Letm1,
Letm2, Letmd1, Lfng, Lgals1, Lgals3, Lgals3bp, Lgals7, Lgals8, Lgals9, Lgalsl, Lgi4, Lgmn, Lgr4, Lgr6, Lhb, Lhfpl1, Lhfpl2, Lhfpl3, Lhfpl5, Lhfpl6, Lhfpl7, Lhpp, Lhx1, Lhx2, Lhx4,
Lhx6, Lhx9, Lias, Liat1, Lif, Lifr, Lig1, Lig3, Lig4, Lilrb4a, Lilrb4b, Lima1, Limch1, Limd1, Limd2, Lime1, Limk1, Limk2, Lims1, Lin28a, Lin37, Lin52, Lin54, Lin7b, Lin7c,
Lin9, Lingo1, Lingo2, Lingo3, Lins1, Lipa, Lipc, Lipe, Lipg, Liph, Lipn, Lipt1, Lipt2, Litaf, Litafd, Lix1, Lix1l, Lkaaear1, Llgl1, Llgl2, Llph, Lman1, Lman1l, Lman2, Lman2l,
Lmbr1, Lmbr1l, Lmbrd1, Lmbrd2, Lmf1, Lmf2, Lmln, Lmna, Lmnb1, Lmnb2, Lmntd1, Lmo1, Lmo2, Lmo3, Lmo4, Lmo7, Lmod2, Lmod3, Lmtk2, Lmtk3, Lnpep, Lnpk, Lnx1, Lnx2, Lonp1,
Lonp2, Lonrf1, Lonrf3, Loxhd1, Loxl1, Loxl3, Lpar1, Lpar2, Lpar3, Lpar4, Lpar5, Lpar6, Lpcat1, Lpcat2, Lpcat3, Lpcat4, Lpgat1, Lpin1, Lpin2, Lpin3, Lpo, Lpp, Lpxn, Lratd1, Lratd2,
Lrba, Lrch1, Lrch3, Lrch4, Lrcol1, Lrfn1, Lrfn2, Lrfn3, Lrfn4, Lrguk, Lrif1, Lrig1, Lrig2, Lrmda, Lrp1, Lrp10, Lrp11, Lrp12, Lrp2, Lrp2bp, Lrp4, Lrp5, Lrp6, Lrp8, Lrpap1,
Lrpprc, Lrr1, Lrrc1, Lrrc14, Lrrc15, Lrrc2, Lrrc20, Lrrc23, Lrrc24, Lrrc25, Lrrc27, Lrrc28, Lrrc3, Lrrc32, Lrrc3b, Lrrc3c, Lrrc4, Lrrc40, Lrrc41, Lrrc42, Lrrc45, Lrrc46, Lrrc47, Lrrc49, Lrrc4c,
Lrrc51, Lrrc55, Lrrc56, Lrrc57, Lrrc58, Lrrc59, Lrrc61, Lrrc63, Lrrc66, Lrrc7, Lrrc71, Lrrc73, Lrrc74b, Lrrc75a, Lrrc75b, Lrrc8a, Lrrc8b, Lrrc8c, Lrrc8d, Lrrc9, Lrrcc1, Lrrfip1, Lrrfip2, Lrriq1, Lrriq3,
Lrriq4, Lrrk1, Lrrk2, Lrrn3, Lrrn4cl, Lrsam1, Lrtm2, Lrwd1, Lsamp, Lsg1, Lsm1, Lsm10, Lsm11, Lsm12, Lsm14a, Lsm14b, Lsm2, Lsm3, Lsm4, Lsm5, Lsm6, Lsm7, Lsm8, Lsmem1, Lsp1,
Lsr, Lss, Lst1, Lta, Lta4h, Ltb, Ltb4r1, Ltb4r2, Ltbp1, Ltbp2, Ltbp4, Ltbr, Ltf, Ltk, Ltn1, LTO1, Ltv1, Luc7l, Luc7l2, Luc7l3, Lurap1, Luzp1, Luzp2, Lvrn, Lxn,
Ly6c2, Ly6d, Ly6e, Ly6g5b, Ly6g6c, Ly6g6d, Ly6g6g, Ly6h, Ly6k, Ly6m, Ly75, Ly9, Ly96, Lyar, Lyl1, Lyn, Lynx1, Lypd1, Lypd6, Lypd6b, Lypla1, Lypla2, Lyrm1, Lyrm2, Lyrm4,
Lyrm7, Lyrm9, Lyset, Lysmd1, Lysmd2, Lysmd3, Lysmd4, Lyst, Lyz2, Lyzl4, Lyzl6, Lzic, Lztfl1, Lztr1, Lzts1, Lzts2, Lzts3, M1ap, M6pr, Mab21l2, Macf1, Macir, Maco1, Macrod1, Macrod2,
Macroh2a1, Macroh2a2, Mad1l1, Mad2l1, Mad2l1bp, Mad2l2, Madcam1, Madd, Maea, Maf, Maf1, Mafa, Mafb, Maff, Mafg, Mafk, Magea14, Mageb16, Mageb3, Maged1, Maged2, Magee1, Magi1, Magi2, Magi3,
Magoh, Magohb, Magt1, Maip1, Mak16, Mal2, Mall, Malsu1, Malt1, Mamdc4, Maml1, Maml3, Mamstr, Man1a, Man1a2, Man1b1, Man1c1, Man2a1, Man2a2, Man2b1, Man2b2, Man2c1, Manba, Manbal, Manea,
Maneal, Manf, Mansc1, Maoa, Map10, Map1a, Map1b, Map1lc3a, Map1lc3b, Map1s, Map2, Map2k1, Map2k2, Map2k3, Map2k4, Map2k5, Map2k6, Map2k7, Map3k1, Map3k10, Map3k11, Map3k12, Map3k14, Map3k15, Map3k19,
Map3k2, Map3k20, Map3k3, Map3k4, Map3k5, Map3k6, Map3k7, Map3k8, Map3k9, Map4, Map4k1, Map4k2, Map4k3, Map4k4, Map4k5, Map6, Map6d1, Map7, Map7d1, Map7d2, Map7d3, Map9, Mapda, Mapk1, Mapk11,
Mapk12, Mapk14, Mapk15, Mapk1ip1, Mapk1ip1l, Mapk3, Mapk6, Mapk7, Mapk8, Mapk8ip1, Mapk8ip2, Mapk8ip3, Mapk9, Mapkap1, Mapkapk2, Mapkapk3, Mapkapk5, Mapkbp1, Mapre1, Mapre2, Mapre3, Mapt, Marchf1, Marchf2, Marchf3,
Marchf4, Marchf5, Marchf6, Marchf7, Marchf8, Marchf9, Marcks, Marcksl1, Marf1, Mark1, Mark2, Mark3, Mark4, Mars1, Mars2, Marveld1, Marveld2, Marveld3, Mas1, Maskbp3, Mast1, Mast2, Mast3, Mast4, Mastl,
Mat2a, Mat2b, Matcap1, Matk, Matn2, Matn3, Matr3, Mau2, Mavs, Max, Mb, Mbd2, Mbd3, Mbd4, Mbd5, Mbd6, Mbip, Mblac1, Mblac2, Mbnl1, Mbnl2, Mbnl3, Mboat1, Mboat2, Mboat7,
Mbp, Mbtd1, Mbtps1, Mbtps2, Mc1r, Mc4r, Mc5r, Mcam, Mcat, Mccc1, Mccc2, Mcee, Mcemp1, Mcf2, Mcf2l, Mcfd2, Mcidas, Mcl1, Mcm10, Mcm2, Mcm3, Mcm3ap, Mcm4, Mcm6, Mcm7,
Mcm8, Mcmbp, Mcmdc2, Mcoln1, Mcoln2, Mcoln3, Mcph1, Mcpt8, Mcrip1, Mcrip2, Mcrs1, Mctp1, Mctp2, Mcts1, Mcts2, Mcu, Mcub, Mcur1, Mdc1, Mdfi, Mdfic, Mdfic2, Mdga1, Mdh1, Mdh1b,
Mdh2, Mdk, Mdm2, Mdm4, Mdn1, Mdp1, Me1, Me2, Mea1, Meaf6, Meak7, Mecom, Mecp2, Mecr, Med1, Med10, Med11, Med12, Med12l, Med13, Med13l, Med14, Med16, Med17, Med18,
Med19, Med20, Med21, Med22, Med24, Med25, Med26, Med27, Med28, Med29, Med30, Med31, Med4, Med6, Med7, Med8, Med9, Mef2a, Mef2b, Mef2c, Mef2d, Megf10, Megf11, Megf8, Megf9,
Mei1, Mei4, Meig1, Meiob, Meioc, Meiosin, Meis1, Meis2, Meis3, Melk, Meltf, Memo1, Men1, Meox2, Mepce, Mertk, Mesd, Mesp2, Mest, Met, Metap1, Metap1d, Metap2, Metrn, Metrnl,
Mettl1, Mettl13, Mettl14, Mettl15, Mettl16, Mettl17, Mettl18, Mettl2, Mettl21a, Mettl22, Mettl23, Mettl24, Mettl25, Mettl25b, Mettl26, Mettl27, Mettl28, Mettl3, Mettl4, Mettl5, Mettl6, Mettl8, Mettl9, Mex3a, Mex3b,
Mex3c, Mex3d, Mfap1a, Mfap1b, Mfap2, Mfap3, Mfap3l, Mfap5, Mff, Mfge8, Mfhas1, Mfn1, Mfn2, Mfng, Mfsd1, Mfsd11, Mfsd12, Mfsd2a, Mfsd2b, Mfsd6, Mfsd8, Mga, Mgarp, Mgat1, Mgat2,
Mgat3, Mgat4a, Mgat4b, Mgat4e, Mgat5, Mgat5b, Mgll, Mgme1, Mgmt, Mgrn1, Mgst1, Mgst2, Mgst3, Mia2, Mia3, Mib1, Mib2, Mical1, Mical2, Mical3, Micall1, Micall2, Micos10, Micos13, Micu1,
Micu2, Micu3, Mid1, Mid1ip1, Mid2, Mideas, Midn, Mief1, Mief2, Mien1, Mier1, Mier2, Mier3, Mif, Mif4gd, Miga1, Miga2, Miip, Milr1, Mims1, Mims2, Mindy1, Mindy2, Mindy3, Mindy4
